Organism: Homo sapiens
Source: Alliance of Genome Resources disease annotations
Evidence codes: IAGP association of genotype and phenotype; IEA electronic annotation

Associated genes (31):
- ARX (aristaless related homeobox): implicated via orthology, IEA based on Arx (Mmu)
- CDK14 (cyclin dependent kinase 14): implicated via orthology, IEA based on PHO85 (Sce)
- CDK15 (cyclin dependent kinase 15): implicated via orthology, IEA based on PHO85 (Sce)
- CDK17 (cyclin dependent kinase 17): implicated via orthology, IEA based on PHO85 (Sce)
- CDK18 (cyclin dependent kinase 18): implicated via orthology, IEA based on PHO85 (Sce)
- CDK5 (cyclin dependent kinase 5): implicated via orthology, IEA based on PHO85 (Sce), cdk-5 (Cel)
- CDK5R1 (cyclin dependent kinase 5 regulatory subunit 1): implicated via orthology, IEA based on cdka-1 (Cel)
- CDK5R2 (cyclin dependent kinase 5 regulatory subunit 2): implicated via orthology, IEA based on cdka-1 (Cel)
- DAG1 (dystroglycan 1): implicated via orthology, IEA based on Dag1 (Mmu), Dg (Dme)
- DCX (doublecortin): implicated, IAGP PMID:11071144; IAGP PMID:12838518; IAGP PMID:27292316 | implicated via orthology, IEA based on Dcx (Mmu)
- DYNC1H1 (dynein cytoplasmic 1 heavy chain 1): implicated via orthology, IEA based on DYN1 (Sce), dhc-1 (Cel)
- NDE1 (nudE neurodevelopment protein 1): implicated via orthology, IEA based on nud-2 (Cel)
- NDEL1 (nudE neurodevelopment protein 1 like 1): implicated via orthology, IEA based on nud-2 (Cel)
- NOS1 (nitric oxide synthase 1): implicated via orthology, IEA based on Nos (Dme)
- NOS2 (nitric oxide synthase 2): implicated via orthology, IEA based on Nos (Dme)
- NOS3 (nitric oxide synthase 3): implicated via orthology, IEA based on Nos (Dme)
- NUDC (nuclear distribution C, dynein complex regulator): implicated via orthology, IEA based on nud-1 (Cel)
- PAFAH1B1 (platelet activating factor acetylhydrolase 1b regulatory subunit 1): implicated via orthology, IEA based on PAC1 (Sce), Pafah1b1 (Mmu), lis-1 (Cel) | implicated, IAGP PMID:11115846
- POMGNT1 (protein O-linked mannose N-acetylglucosaminyltransferase 1 (beta 1,2-)): implicated, IAGP PMID:17559086
- POMT1 (protein O-mannosyltransferase 1): implicated, IAGP PMID:17559086
- POMT2 (protein O-mannosyltransferase 2): implicated, IAGP PMID:17559086
- TUBA1A (tubulin alpha 1a): implicated, IAGP PMID:17584854 | implicated via orthology, IEA based on TUB1 (Sce), TUB3 (Sce), Tuba1a (Mmu)
- TUBA1B (tubulin alpha 1b): implicated via orthology, IEA based on TUB1 (Sce), TUB3 (Sce)
- TUBA1C (tubulin alpha 1c): implicated via orthology, IEA based on TUB1 (Sce), TUB3 (Sce)
- TUBA3C (tubulin alpha 3c): implicated via orthology, IEA based on TUB1 (Sce), TUB3 (Sce)
- TUBA3D (tubulin alpha 3d): implicated via orthology, IEA based on TUB1 (Sce), TUB3 (Sce)
- TUBA3E (tubulin alpha 3e): implicated via orthology, IEA based on TUB1 (Sce), TUB3 (Sce)
- TUBA4A (tubulin alpha 4a): implicated via orthology, IEA based on TUB1 (Sce), TUB3 (Sce)
- TUBA8 (tubulin alpha 8): implicated via orthology, IEA based on TUB1 (Sce)
- TUBAL3 (tubulin alpha like 3): implicated via orthology, IEA based on TUB1 (Sce), TUB3 (Sce)
- WDR75 (WD repeat domain 75): implicated via orthology, IEA based on NAN1 (Sce)

Further genes annotated to more specific terms (34):
- FKRP (fukutin related protein)
- ACTA2 (actin alpha 2, smooth muscle)
- POMK (protein O-mannose kinase)
- ACTL7A (actin like 7A)
- ACTC1 (actin alpha cardiac muscle 1)
- POMGNT2 (protein O-linked mannose N-acetylglucosaminyltransferase 2 (beta 1,4-))
- TUBGCP2 (tubulin gamma complex component 2)
- TP73 (tumor protein p73)
- GMPPB (GDP-mannose pyrophosphorylase B)
- ACTG1 (actin gamma 1)
- COL4A1 (collagen type IV alpha 1 chain)
- FKTN (fukutin)
- ACTB (actin beta)
- CRPPA (CDP-L-ribitol pyrophosphorylase A)
- TMTC3 (transmembrane O-mannosyltransferase targeting cadherins 3)
- LARGE1 (LARGE xylosyl- and glucuronyltransferase 1)
- POTEKP (POTE ankyrin domain family member K, pseudogene)
- B4GAT1 (beta-1,4-glucuronyltransferase 1)
- HIC1 (HIC ZBTB transcriptional repressor 1)
- PIDD1 (p53-induced death domain protein 1)
- MACF1 (microtubule actin crosslinking factor 1)
- B3GALNT2 (beta-1,3-N-acetylgalactosaminyltransferase 2)
- ACTA1 (actin alpha 1, skeletal muscle)
- LAMB1 (laminin subunit beta 1)
- MNT (MAX network transcriptional repressor)
- CEP85L (centrosomal protein 85L)
- KATNB1 (katanin regulatory subunit B1)
- RELN (reelin)
- CRADD (CARD and death domain containing adaptor protein)
- RXYLT1 (ribitol xylosyltransferase 1)
- ACTG2 (actin gamma 2, smooth muscle)
- DPH1 (diphthamide biosynthesis 1)
- ACTBL2 (actin beta like 2)
- YWHAE (tyrosine 3-monooxygenase/tryptophan 5-monooxygenase activation protein epsilon)

Disease: lissencephaly
A congenital nervous system abnormality characterized by the absence of folds in the cerebral cortex and caused_by defective neuronal migration during the 12th to 24th weeks of gestation.
Identifier: DOID:0050453
Synonyms: agyria; broad gyri of cerebrum; ILS; large gyri of cerebrum; lissencephalia; Lissencephalies
Parent terms: is a congenital nervous system abnormality; is a Malformations of Cortical Development, Group II
Child terms with annotated genes: Baraitser-Winter syndrome (9); Miller-Dieker lissencephaly syndrome (5); Norman-Roberts syndrome (1); primary ciliary dyskinesia 47 and lissencephaly (1); autosomal recessive intellectual developmental disorder 34 (1); autosomal recessive intellectual developmental disorder 75 (1); complex cortical dysplasia with other brain malformations 15 (1); lissencephaly 9 with complex brainstem malformation (1); lissencephaly 10 (1); leukoencephalopathy with variable cortical brain malformations and/or hydrocephalus (1); lissencephaly 7 with cerebellar hypoplasia (5); lissencephaly 3 (9); lissencephaly 8 (1); microlissencephaly (11); lissencephaly 1 (1); X-linked lissencephaly 2 (1); X-linked lissencephaly 1 (1); Cobblestone Lissencephaly (15)
